Proliferative endothelial cell, Lung, Renal adenocarcinoma
Mus musculus, CellMarker 2.0

Papers: Tumor vessel co-option probed by single-cell analysis. Cell reports 2021 (PMID 34133923)
Tissue: Lung
Condition: Renal adenocarcinoma

Marker genes (3):
- Birc5 (baculoviral IAP repeat-containing 5): experiment (PMID 34133923)
- Top2a (topoisomerase (DNA) II alpha): experiment (PMID 34133923)
- Hmgb2 (high mobility group box 2): experiment (PMID 34133923)
